# Griscelli syndrome

Organism: Homo sapiens
Source: Rat Genome Database disease ontology annotations
Evidence codes: IAGP association of genotype and phenotype

An integumentary system disease characterized by silvery gray sheen of the hair and hypopigmentation of the skin.

Genes annotated directly (1):
- RAB27A (RAB27A, member RAS oncogene family): IAGP from ClinVar PMID:10835631

Further genes annotated to more specific terms (2):
MLPH, MYO5A

Identifier: DOID:0060831
Synonyms: Chediak-Higashi-like syndrome; Chédiak-Higashi-like syndrome; Griscelli disease; Griscelli-Prunieras syndrome; Griscelli-Pruniéras syndrome; partial albinism-immunodeficiency syndrome
Parent terms: is a hemophagocytic lymphohistiocytosis; is a autosomal recessive disease; is a sensorineural hearing loss; is a pigmentation disease; is a piebaldism; is a primary immunodeficiency disease
Child terms with annotated genes: Griscelli syndrome type 1 (1); Griscelli syndrome type 2 (1); Griscelli syndrome type 3 (1)
